Organism: Homo sapiens
Source: DisGeNET, all sources
Class: Disease or Syndrome

Score 0.3 or more (6):
CYP2C19, FMR1, NR5A1, NFE2L2, WT1, XPNPEP2

Disease: Hypergonadotropic Ovarian Failure, X-Linked
UMLS: C3494522
